Gene set: Incontinentia pigmenti
Species: Homo sapiens
Database: Enrichr library Rare Diseases GeneRIF ARCHS4 Predictions
Set type: genes associated with a disease
Resource: https://www.ncbi.nlm.nih.gov/gene/about-generif

Genes (200):
TYMP, SBNO2, CAPNS1, CCL15-CCL14, FBRS, PPP1R18, MGAT1, TNFRSF14, IER3, PIM3, SERINC2, TNFRSF1B, TRIP10, RNF19B, MAFK, LAD1, SDF4, AMPD3, BAK1, S100A14, CASP5, ARAF, NR1H2, PLEKHM2, RPS6KA4,
EFHD2, MAP2K3, RXRA, IFNGR2, DTX2, PFKFB3, LILRB2, ESRRA, ARHGAP10, ELF4, SZRD1, WDR1, GJB3, TNIP1, KRT17, LRP10, CBLC, TCIRG1, TNFAIP2, PPARD, KRT5, MAN2B1, CTDSP1, TICAM1, SLC10A3,
RHOC, SLC15A3, TMEM127, CLTB, ABTB2, ANAPC2, FLII, NFKB2, TAP1, ANXA11, STAT6, TMEM54, PXN, SQOR, GIPC1, GPR108, MAPK13, ARSA, CAPN1, CLCF1, CD274, CTSZ, SACK1G, CHMP4B, GRINA,
CEBPB, ITPKC, SFN, KHNYN, PLAUR, VASP, PKP3, IL15RA, AMDHD2, FURIN, SRC, TAGLN2, FCGRT, NINJ1, CHPF2, SOCS1, SOCS3, ADORA2A, AKT1S1, TRIM25, SQSTM1, ICAM1, KIF1C, TGFB1, SPHK1,
HGS, MICALL1, IRAK2, MGAT4B, DHX58, KCNQ1, PARP12, TSPO, RAB35, EHD1, GRAMD1A, STXBP2, ELMO3, LAMP1, SLC8B1, INF2, WDR81, SMTN, FBXW5, CAPZB, JUP, RELB, RHOG, SNX9, NBL1,
TMEM259, UNC93B1, GJB5, SECTM1, ABCD1, SPINK4, RNH1, PNPLA6, NUCB1, CANT1, SDC1, BCL3, STK40, CAST, VPS37C, PARP10, DNM2, ACADVL, DUSP5, TMEM63B, SERPINB5, ARHGAP27, EHBP1L1, METRNL, GRN,
DNASE1L1, OGFR, ADAM15, SH3BP1, AP5Z1, TNF, KCTD11, CXCL16, PTPN1, ZDHHC5, IL1B, CPTP, AP5B1, TRAF1, ALS2CL, GAK, SLC9A8, TNFRSF1A, OGDH, FOSL2, TMBIM1, MYH9, LIMK2, HLA-A, MED15,
CDC42EP5, MOGS, SLC43A2, ELL, TOM1, MOB3C, PML, MVP, ZNF865, MSC, STAT3, ZC3H12A, VDR, S100A11, RAB5C, LMF2, KIAA2013, CTSA, SPSB1, IL4R, GNB2, HELZ2, EHD4, MAPKAPK2, PRKCD
